Proximal tubule progenitor cell, Kidney
Homo sapiens, CellMarker 2.0

Papers: How Many Cell Types Are in the Kidney and What Do They Do. Annual review of physiology 2021 (PMID 34843404)
Tissue: Kidney
Condition: normal

Marker genes (2):
- LGR4 (leucine rich repeat containing G protein-coupled receptor 4): review (PMID 34843404)
- NOTCH2 (notch receptor 2): review (PMID 34843404)
